GO term: cell motility in response to potassium ion
Species: Dictyostelium discoideum
Database: Gene Ontology annotations
Description: Any process involved in the controlled self-propelled movement of a cell that results in translocation of the cell from one place to another as a result of a potassium ion stimulus.
Identifier: GO:0097230
Synonyms: K+ facilitation of cell motility; potassium ion facilitation of cell motility
Parent terms: is a cell motility; part of cellular response to potassium ion
Aspect: biological process
Evidence codes: IMP mutant phenotype

Genes annotated directly (1):
- nhe1 (Na-H exchanger): acts upstream of or within, IMP (part of chemotaxis to cAMP) PMID:21239624
